Organism: Homo sapiens
Source: Harmonizome dataset HMDB Metabolites of Enzymes
Set type: metabolite
Association: protein-metabolite associations by manual literature curation
Measurement: association by literature curation

Genes (120):
DGKI, DGKA, DGAT2L6, SNTG1, TNS2, DEF8, STAC3, PGS1, GMIP, PRKCB, AKAP13, RASGRP1, RASSF5, MOGAT3, DGKG, TRPC7, KSR2, UNC13C, PLPP1, CHN2, VAV1, CDC42BPA, DAGLB, PLCB3, CDIPT,
STAC2, PLEKHM3, PLCB1, DGAT2, ROCK1, PNLIPRP1, PLCE1, AWAT2, AGK, RAPGEF2, PNLIPRP2, LIPC, DGKQ, LIPF, PDZD8, LIPE, ARHGAP29, DGKH, ARHGEF28, CDS2, PLCH2, PRKCQ, CHPT1, CHN1, TRPC3,
MOGAT2, MYO9B, CDC42BPG, RASGRP3, DGKK, BRAF, MOGAT1, PNPLA2, PLCG2, UNC13A, CIT, RAF1, VAV3, LPL, PNLIPRP3, PLCG1, RASGRP4, TRPC6, PLCH1, PLEKHM1, DGKD, PLPP3, KSR1, DGAT1, PLCD3,
RASSF1, CEL, PLPP2, ARHGAP45, PRKCE, PNPLA4, MYO9A, PRKCH, PRKD1, PLCD4, PLCZ1, PNPLA3, PLCB4, ROCK2, DAGLA, PNLIP, ARHGEF2, ARAF, PRKCD, PRKD2, GAL3ST1, PCYT1A, DGKE, CDC42BPB, PRKCZ,
CDS1, UNC13B, AWAT1, PITPNM1, PRKCI, PLEKHM1P1, PLCD1, SGMS1, LIPG, DGKZ, SGMS2, PLCB2, RASGRP2, PRKD3, DGKB, RACGAP1, STAC, PRKCG, PRKCA, VAV2

Gene set: DG(22:5(7Z,10Z,13Z,16Z,19Z)/20:1(11Z)/0:0)
Link: http://www.hmdb.ca/metabolites/HMDB07746
